OR1E2 (Homo sapiens): relations recorded in curated interaction databases

OR1E2 interacts with RAD21 (BioGRID) [PMID 22145905].